Disease: Ichthyosis-hypotrichosis syndrome
Species: Homo sapiens
Database: Orphanet rare diseases and associated genes
Description: Ichthyosis-hypotrichosis syndrome is characterised by congenital ichthyosis and hypotrichosis. It has been described in three members of a consanguineous Arab Israeli family. The syndrome is transmitted as an autosomal recessive trait and is caused by a missense mutation in the ST14 gene, encoding the recently identified protease, matriptase. Analysis of skin samples from the patients suggests that this enzyme plays a role in epidermal desquamation.
Identifier: ORPHA:91132
Parent terms: is a Autosomal ichthyosis syndrome with prominent hair abnormalities; is a Genetic alopecia; is a Alopecia

Associated genes (1):
- ST14 (ST14 transmembrane serine protease matriptase): disease-causing germline mutation(s), PMID:17273967
